Organism: Mus musculus
Source: RegNetwork

Targets (4):
- Cxxc1 (CXXC finger protein 1)
- Mzf1 (myeloid zinc finger 1)
- Zfp263 (zinc finger protein 263)
- Zfp473 (zinc finger protein 473)

Regulator: Zfp768 (zinc finger protein 768)
